# PD129180

Organism: Homo sapiens
Source: Probes & Drugs

Targets (6):
- S1PR4 (sphingosine-1-phosphate receptor 4): cellular pActivity 7.1
- S1PR2 (sphingosine-1-phosphate receptor 2): cellular pActivity 8.0
- LPAR2 (lysophosphatidic acid receptor 2): cellular pActivity 7.1
- S1PR5 (sphingosine-1-phosphate receptor 5): cellular pActivity 8.0
- S1PR1 (sphingosine-1-phosphate receptor 1): cellular pActivity 8.39
- S1PR3 (sphingosine-1-phosphate receptor 3): cellular pActivity 5.68
